curcumin CTD 00000663
Homo sapiens, Enrichr library DSigDB

Set type: genes related to a drug: targets, kinase assay hits, perturbation signatures and literature links
Resource: http://tanlab.ucdenver.edu/DSigDB/DSigDBv1.0/

Genes (528):
TBC1D8, MAPK1, IL1B, CASP2, TRPV6, CDC25C, EIF1, ZFHX3, AKT1, MMP10, MVD, KYNU, XIAP, AARS1, CDK4, GAS6, SRSF5, PTPN6, TRAF2, DDIT4L, IFNG, PTGS1, MCM7, XRCC4, DUSP1,
SLC30A1, HMGCR, VEGFA, ETS2, RIMS2, TREM1, ANKRD37, IFNAR1, FOSL2, PCNA, CYP2E1, CDH11, CD40, ALPL, FGF2, FOXF2, HDAC1, BCL2A1, CDKN1A, NANOS1, PFKFB4, TAAR1, PLIN5, MYLK, JUN,
CDKN2A, ZNF589, MAP4K2, ATG4B, MYO18A, CXCR1, TOP2B, ALDOC, SCD, UGT1A1, LRRN3, CFLAR, HMOX1, ABCC2, PPARD, TNFRSF1B, PTPN7, CD14, ABHD5, CDH1, ERBB3, CAT, SP3, STAT5A, MXD1,
RPL31, REV3L, FZD1, NPC2, KLK3, STK33, SLC7A11, PDK1, ARNT, SYCP2, OTUD7B, SERPINB5, DUSP10, SP4, NAIP, GNA15, HSPA4, BIRC2, ITGB1, TLR4, MME, FOXA1, CYP1A1, XRCC6, ENO1,
DHRS1, ELF2, CFTR, RAMP1, NOS2, PRLR, PLIN1, ACKR3, CHEK1, LCP2, FNTB, CHRM1, SRSF3, PMEPA1, IL10, JUND, AKAP6, GSTP1, USP1, LTB, BCL2L11, BCL2, IL6, HDAC3, LIG3,
ODC1, UGT1A10, CSF1R, CXCL8, JUNB, RIPK2, NFKB1, CSNK1G1, APLNR, H1-10, SELE, BACE1, TRHR, AR, OXTR, MAPK14, HOXB5, PIM2, MAP2K2, H2AX, IGFBP7, BAX, HPGD, WT1, KLK2,
EDIL3, GADD45A, HDAC2, CASP9, CD36, SRSF1, ID3, CASP8, CCL2, TCF7L2, PRKCD, BBC3, ID2, STAT5B, VDR, SLC48A1, MAP3K1, SFPQ, XAF1, CCNE1, COL4A5, PPP3CC, NHLRC2, LPAR1, RB1,
ESR2, SERPINB2, TRIB3, FILIP1L, STAT3, SLCO1A2, MAPK9, TNNC1, RELA, MELTF, TIMP1, CXCL12, MPO, CCPG1, CCN2, PAFAH1B3, ABCC5, MAP2K3, PCK1, SNAI2, NEIL1, LTA, DRD2, H2BC26, YWHAE,
PTPN13, JSRP1, SMN2, ANKRD50, ID1, MIR146A, CTNNB1, CHEK2, PRKCE, ZNF823, NFE2L2, FN1, NOTCH1, PTHLH, IGF1R, OGG1, XRCC5, FOXO1, SDHA, MIR22HG, TIMP2, CD44, GEM, GCLM, NQO1,
KRTAP2-1, KLF10, IFNAR2, BAK1, SEPTIN7, TFRC, KDR, CYP3A4, KLHL21, HSPA1A, SERPINE1, APC, CXCR4, DDIT3, PMAIP1, HSD17B10, CDK2, HLA-DPB2, IGF1, UTP14A, SRC, TYMP, RFXAP, UGT1A7, TBC1D1,
RGS7, SPIB, IFNA1, ABCG1, STAT4, TNNT2, RUNX2, MS4A1, MYL12A, MAP2K4, B3GALT6, TERT, KDM4E, VIP, BAD, IL2, TF, POLB, MAPK8, MMP7, MMP3, FDPS, MYC, CXCL1, TGFB1,
PPDPF, IRAG2, KLHL24, SRSF2, DRD1, CACNA1H, TMPRSS2, ADAMTS4, RPS6KB1, KCNMB2, F3, TNNI3, BCL2L2, NOS3, PARP1, KRAS, NFYA, PPARG, SCRN2, H4C11, TSC2, INSIG2, IL18, DIABLO, RGS4,
TNFSF11, CREBBP, RAD51, EPO, POSTN, SOX9, FOS, MMP2, HNRNPD, UGT1A, TDP1, FANCI, TNFSF10, CBR3, MAPT, ANKZF1, EGF, FUS, SLK, MDM4, CDH17, TXNRD1, SLC3A2, BIRC5, ELK1,
SP1, CDK6, GCLC, PAK4, AVPR1A, GATA2, NKX3-1, MCOLN1, RAC3, MCL1, CYCS, CCNB1, NFKB2, HSF1, TRAF6, NR4A2, CRHBP, UGT1A8, FLT1, A4GALT, KLF6, PRKAA1, JAK3, NR3C1, NCOA1,
LDLR, MAPK3, YWHAB, MPHOSPH6, IGLL1, MFNG, CDK1, NR1H3, DRAM1, SNHG12, NFKBIA, PDGFRB, TRAF1, COL2A1, PRKCA, ZNF287, DUSP5, FGFR2, SFXN1, ERN1, KCNH2, NUP98, UBC, NOD2, ADAM17,
COL4A1, PECAM1, CASP3, CYP1B1, ERCC1, CXCR2, CYP1A2, CXCL2, CASP1, CCND1, CRHR2, GPER1, HNRNPA1, UGT1A6, RGS16, EP300, CCR6, TP53, ZFP36L1, TNFRSF1A, RBM39, CDC14B, ALDH1A1, CSNK1G2, NME1,
MXD3, MRPL1, CASP4, CDC20, RARA, MMP9, FASLG, EIF4EBP1, XRCC1, PIM1, CYTH4, ALDOA, GMNN, AQP3, PAK2, PRKCH, HIF1A, EGR1, MMP13, PER2, ACACA, GSK3B, ABCG2, ESR1, TNFRSF10B,
CASP7, BCL2L1, MAPK12, RTKN, SPOCK1, MAP2K1, IDE, MRGPRX1, TRADD, HBS1L, BIRC7, TLR9, IDO1, ERBB2, MMP14, CLCN6, VHL, ATF3, HCRTR1, IFNB1, CDKN1B, PHB1, PTGS2, FAM120B, STS,
AGR2, RPS6, MTOR, EGFR, ITGAM, MST1R, CHUK, HSPB1, RASSF2, DVL1, RXRA, STAT1, CCNA2, IFNK, CYP19A1, CYP24A1, HGF, HPRT1, AHR, BID, ATM, DNAJB9, BCOR, FOSL1, ABCB1,
PLAU, PTGER2, SUZ12, DAXX, CCAR1, YPEL3, SRSF6, H4C15, PLAUR, TOP2A, PTPRR, ABCC1, DYNLL1, CLK3, CSF1, MGMT, GSTA4, SLC37A4, EIF4G1, BIRC3, UGT1A9, TRAF3, PLEKHH2, LIG4, TNFRSF10A,
IKBKB, E2F5, SFRP5, APP, PPIF, TNF, JAK2, ICAM1, MDM2, DCN, PRKDC, CCND3, ADCY9, IVL, ARHGAP30, NR1I2, VASP, FANCD2, MKI67, H2BC5, BAZ2B, CD55, SULF1, H19, UBE2C,
IGFBP3, RAB8A, TRIM16
